Organism: Homo sapiens
Source: Enrichr library Transcription Factor PPIs
Set type: proteins that physically interact with the named protein or belong to its complex

Genes (248):
USF1, AR, ASCL1, TCF21, IMMT, MEIS2, RPS3, ELAVL2, CASP14, TWIST2, SLC25A4, CALM1, MAPKAPK3, INPP5K, CSTA, NEDD9, RPS13, DNMT1, ERCC8, MAPKAPK2, H4C12, NONO, HOXA1, IKBKG, OLIG1,
EP300, SETSIP, JUP, LMX1A, SSBP1, PSME3, RUVBL1, FLG2, TFAP4, RPL23A, RFX4, TFF3, MAX, ERLIN2, NLK, DDX5, TCF24, MRPL37, CHCHD3, SERPINH1, TWIST1, YY1, DACT2, BAZ1B, EEF1A2,
TRIM27, TRIP4, GATA1, FERD3L, NUCLEOLIN, NHLH2, JADE1, TRRAP, RPA1, NDUFB4, FBL, NCOR1, TSC22D3, SFN, PIP, AEBP1, MRPL44, NEUROG2, TET2, LMO2, RAI14, SLC25A10, PHF2, NHLH1, RFC3,
PDLIM4, RPL36A, TADA2A, UBE2N, SUB1, CDK2, H4C8, CCT2, NCAPG, LANCL2, TAL2, RBM39, NCAPD2, TAF1B, PBX4, H2AC25, RALGAPA1, ZBTB33, LDB1, SUPT3H, HIPK2, TRIM33, H4C3, RUNX1T1, BHLHA15,
MYF6, MYOD1, RPL24, MAPK3, CTNNB1, PSMD2, SCX, CIITA, PAPOLB, MAPK1, DAXX, SERPINA1, SAFB, RCOR1, C1QBP, CANX, MYF5, INO80E, HAND1, SMARCA4, RUFY1, PDCD6, PSMD11, ERAL1, EIF4A2,
FOXP3, COX7A2, UQCRC2, GATA2, ZDHHC6, RPL7A, TIMM50, GFI1, SRF, EIF3G, EIF5A, MYOG, PCBP1, BRCA1, PRKACA, DNAJC10, PDX1, MRPL39, SKP2, RPL14, SOX2, EIF4A1, ALDH18A1, DDX20, STUB1,
MSC, MAP3K10, NPM1, ID1, LMX1B, TLE1, PRMT5, PARK7, IVNS1ABP, MYSM1, HNRNPR, PSMD13, MYO1B, ID4, RBBP4, CBFA2T3, RPL13, SMARCE1, RPL4, HDAC2, PHLDA1, TLE6, OLIG2, TCF12, KDM1A,
RPL27A, TFPT, DDX17, SIN3A, CCNDBP1, HAND2, TBX6, SON, TAL1, RPN2, CREBBP, ELK3, EEF1B2, SPIN1, MDFI, PRPF31, PCNA, FOXP1, ZDHHC15, MED16, ASCL3, KAT2B, ID2, TCF4, FOXH1,
CDK4, PSMD4, RNF14, POLR1A, MYL6B, MRPL23, RBBP7, UBC, LYL1, CHD4, STK38, TAF15, VDR, PTF1A, SRSF1, ATOH8, CPD, RPL37, STIP1, PRPF8, PAK2, GSK3B, H2AC21, SF3A3, PON2,
MAPK14, LBR, UBB, RB1, MEN1, KAT2A, ATP2A3, PSMD9, UBE2I, NHERF1, RUNX1, LSM2, CALM3, YWHAQ, ASB2, LGALS7, SF3B3, BHLHE41, RUVBL2, RPL31, MRPL49, ELAVL1, ID3

Gene set: TCF3
